glucose-6-phosphate isomerase activity
Canis lupus familiaris, Gene Ontology annotations

Catalysis of the reaction: alpha-D-glucose 6-phosphate = beta-D-fructose 6-phosphate.

Identifier: GO:0004347
Parent terms: is a intramolecular oxidoreductase activity, interconverting aldoses and ketoses
Aspect: molecular function
Evidence codes: IBA biological aspect of ancestor; IEA electronic annotation

Genes annotated directly (2):
- GPI (glucose-6-phosphate isomerase): enables, IEA
- A0A8I3MNX6: enables, IEA; IBA
